alpha-1,6-mannosylglycoprotein 6-beta-N-acetylglucosaminyltransferase activity
Xenopus tropicalis, Gene Ontology annotations

Catalysis of the reaction: UDP-N-acetyl-D-glucosamine + N-acetyl-beta-D-glucosaminyl-1,2-alpha-D-mannosyl-1,3(6)-(N-acetyl-beta-D-glucosaminyl-1,2-alpha-D-mannosyl,1,6(3))-beta-D-mannosyl-1,4-N-acetyl-beta-D-glucosaminyl-R = UDP + N-acetyl-beta-D-glucosaminyl-1,2-(N-acetyl-beta-D-glucosaminyl-1,6)-1,2-alpha-D-mannosyl-1,3(6)-(N-acetyl-beta-D-glucosaminyl-1,2-alpha-D-mannosyl-1,6(3))-beta-D-mannosyl-1,4-N-acetyl-beta-D-glucosaminyl-R. Only branched mannose glycopeptides with non-reducing N-acetylglucosamine terminal residues act as acceptors.

Identifier: GO:0030144
Synonyms: alpha-1,3(6)-mannosylglycoprotein beta-1,6-N-acetylglucosaminyltransferase activity; alpha-1,6-mannosyl-glycoprotein 6-beta-N-acetylglucosaminyltransferase activity
Parent terms: is a acetylglucosaminyltransferase activity; is a catalytic activity, acting on a glycoprotein
Aspect: molecular function
Evidence codes: IBA biological aspect of ancestor; IEA electronic annotation

Genes annotated directly (2):
- mgat5 (alpha-1,6-mannosylglycoprotein 6-beta-N-acetylglucosaminyltransferase): enables, IEA; IBA
- mgat5b (alpha-1,6-mannosylglycoprotein 6-beta-N-acetylglucosaminyltransferase B): enables, IEA; IBA
